# Clindamycin Action Pathway

Organism: Homo sapiens
Source: PathWhiz, Enrichment Map gene sets

Genes (1):
rplS

Identifier: PW000347
